# hsa-miR-4285

Organism: Homo sapiens
Source: Enrichr library TargetScan microRNA 2017
Set type: predicted targets of a microRNA
Resource: http://www.targetscan.org/

Genes (194):
ABHD12 ABL2 ACSBG1 ADAP1 ADAT2 ADGRL1 AFAP1 AGAP1 ANKRD34C ANKS1B ANO7 AP2A2 ATXN1L BAHCC1 BAIAP2 BANP BCORL1 C11orf96 C8orf82 CAMK2B CCDC106 CCR9 CD244 CDKN2B CENPS
CHCHD10 CHST15 CITED4 CLIP2 CLN8 CLYBL CRTC1 CSMD1 CSNK1D CUEDC2 CYP27C1 CYP8B1 DAPK3 DCLK2 DELE1 DENND2A DENND5A DOK6 DPF1 EDARADD EEPD1 EHMT1 EMP3 EXOG FAM163A
FAM174C FAXC FBXL18 FHIP2B FIBCD1 FOXK1 GDPD1 GPAT4 H2AX HCN2 HIRA HOXB13 HOXC5 ID1 IGF2 ILRUN ING5 IQCE IRX2-DT ITGA3 JRK KCNAB3 KCNT1 KCTD5 KDELR2
KIRREL3 KLC2 KLHL18 KMT2A KSR2 LBX1 LCN10 LDLR LMO4 LRCH4 LRRC18 LTO1 MAFG MAP1S MATN4 MED13 MEIS3 MEX3D MGRN1 MKNK2 MTMR12 MVD NAA60 NBEAL2 NDEL1
NDRG1 NDUFA11 NEUROD2 NFIX NKX2-5 NKX3-2 NR5A2 NSD2 NSG2 NSMF NTSR1 NUDCD3 OLIG1 PCYT2 PDE4C PDK3 PDX1 PIP5K1C PODN POLL POU2F1 POU2F2 PPFIA3 PPIF PPM1F
PPM1L PPP2R2A PROSER2 PRR18 QTMAN RASSF2 RCC2 REXO1 REXO1L1P RGMA RGS12 RPA1 RPL27A RPL41 RPS6KA2 RPTOR RSU1 SAMD5 SBK1 SCAMP4 SCN5A SEC16A SELL SEPTIN5 SFT2D3
SLC12A5 SLC66A2 SLC6A1 SLC6A3 SLC6A4 SLC7A5 SMARCA4 SMIM15 SMIM7 SOX3 SPTB SSTR1 ST3GAL2 STXBP1 SYT3 TELO2 THEM6 TMC4 TMEM151B TMEM185A TMEM185B TNRC6A TNRC6B TRAF3 TRAK1
TRIM14 TRL-AAG2-3 TSGA13 TSPAN33 TSPEAR TTLL10 TTLL12 UNC93B1 USP2 UTP25 VPS37B VPS37C WDR5 WNT6 ZBTB39 ZCCHC24 ZFP41 ZNF385A ZSWIM5
